Organism: Homo sapiens
Source: Enrichr library huMAP
Set type: proteins that physically interact with the named protein or belong to its complex
Resource: http://proteincomplexes.org/

Genes (107):
BRIX1, CCDC137, CCDC86, CEBPZ, CHLSN, DDX10, DDX18, DDX21, DDX24, DDX27, DDX31, DDX50, DDX56, DHX30, DKC1, EBNA1BP2, FTSJ3, FYTTD1, GLYR1, GNL2, GNL3, GTPBP4, GZF1, HADHA, HP1BP3,
IMP3, IMP4, KNOP1, LIN28B, LLPH, LYAR, MPHOSPH10, MRTO4, MYBBP1A, MYEF2, NIFK, NIP7, NKRF, NMNAT1, NOC3L, NOL12, NOP16, NOP2, NOP53, NOP56, NOP58, NSD2, NVL, PAK1IP1, PES1,
POP1, PPAN, RBM28, RBM34, REXO4, RPF2, RPL10A, RPL11, RPL12, RPL13, RPL13A, RPL14, RPL15, RPL18, RPL18A, RPL23, RPL23A, RPL26, RPL26L1, RPL3, RPL30, RPL31, RPL36, RPL37A, RPL4,
RPL6, RPL7, RPL7L1, RPL8, RPL9, RPLP0, RPLP2, RPS15, RPS15A, RPS16, RPS18, RPS23, RPS3A, RPS8, RPS9, RRP15, RRP8, RRP9, RRS1, RSL1D1, RSL24D1, SRP68, SRP72, STAU1, SURF6,
TENT4B, TTF1, WDR12, XRN2, ZC3HAV1, ZNF22, ZNF512

Gene set: PWP1
